cellular response to lipid hydroperoxide (GO:0071449)
Rattus norvegicus, miEAA, GO Annotations indirect mature

microRNAs (4):
- rno-miR-290
- rno-miR-292-5p
- rno-miR-34a-5p
- rno-miR-93-5p
